Gene list: PMC2713831__F5
Species: Homo sapiens
Database: Harmonizome dataset PFOCR Pathway Figure Associations 2024
Description: Local Network Topology in Human Protein Interaction Data Predicts Functional Association (Pathway Figure Optical Character Recognition, )
Study: PMC2713831
Link: https://pfocr.wikipathways.org/figures/PMC2713831__F5.html
Set type: pathway
Association: protein-pathway associations extracted from figures in published literature
Measurement: association by literature curation

Genes (27):
- ACVR2A (activin A receptor type 2A)
- ACVR2B (activin A receptor type 2B)
- BMPR2 (bone morphogenetic protein receptor type 2)
- DAB2 (DAB adaptor protein 2)
- ENG (endoglin)
- FMOD (fibromodulin)
- GDF9 (growth differentiation factor 9)
- HIPK2 (homeodomain interacting protein kinase 2)
- IGSF1 (immunoglobulin superfamily member 1)
- INHA (inhibin subunit alpha)
- INHBA (inhibin subunit beta A)
- INHBB (inhibin subunit beta B)
- INHBC (inhibin subunit beta C)
- JUN (Jun proto-oncogene, AP-1 transcription factor subunit)
- LTBP3 (latent transforming growth factor beta binding protein 3)
- NCOA3 (nuclear receptor coactivator 3)
- PML (PML nuclear body scaffold)
- RNF111 (ring finger protein 111)
- SKI (SKI proto-oncogene)
- SKIL (SKI like proto-oncogene)
- SMURF1 (SMAD specific E3 ubiquitin protein ligase 1)
- SMURF2 (SMAD specific E3 ubiquitin protein ligase 2)
- STRAP (serine/threonine kinase receptor associated protein)
- TGFB2 (transforming growth factor beta 2)
- TGFBI (transforming growth factor beta induced)
- TGFBR1 (transforming growth factor beta receptor 1)
- TGFBR3 (transforming growth factor beta receptor 3)
